Gene set: Astrovirus VA1 non-structural protein 1ab
Species: Homo sapiens
Database: Enrichr library Virus-Host PPI P-HIPSTer 2020
Set type: human proteins that interact, or are predicted to interact, with a virus or viral protein
Resource: http://phipster.org/

Genes (31):
CD8A, ATM, TERF2, TP53, BRCA1, SFN, SRC, STAT3, YWHAZ, PLAU, APP, CMA1, HSPA4, CTNNB1, RB1, HTRA3, YWHAH, VARS1, YWHAG, ESR1, PRSS8, YWHAB, RBL1, YWHAQ, STAT1,
MDM2, YWHAE, GRB2, ITGA4, TERF1, RBL2
